GO term: regulation of vesicle-mediated transport
Species: Danio rerio
Database: Gene Ontology annotations
Description: Any process that modulates the rate, frequency, or extent of vesicle-mediated transport, the directed movement of substances, either within a vesicle or in the vesicle membrane, into, out of or within a cell.
Identifier: GO:0060627
Parent terms: is a regulation of cellular process; is a regulation of transport
Regulates: regulates vesicle-mediated transport
Child terms with annotated genes: regulation of exocytosis (33); regulation of vesicle fusion (14); regulation of Golgi to plasma membrane protein transport (3); regulation of receptor-mediated endocytosis (19); regulation of ER to Golgi vesicle-mediated transport (2); regulation of synaptic vesicle cycle (1); regulation of retrograde vesicle-mediated transport, Golgi to ER (1); regulation of early endosome to late endosome transport (4); regulation of endocytic recycling (5); regulation of caveolin-mediated endocytosis (1)
Aspect: biological process
Evidence codes: IBA biological aspect of ancestor; ISS sequence or structural similarity

Genes annotated directly (1):
- lyset (lysosomal enzyme trafficking factor): involved in, ISS

Genes annotated directly: involved in, IBA (4):
- pld2 (phospholipase D2)
- wdr44 (WD repeat domain 44)
- pld1b (phospholipase D1b)
- pld1a (phospholipase D1a)

Further genes annotated to more specific terms (70):
cplane2, cbarpb, rims3, syt6a, dnajc13, unc119a1, hspa8, aak1b, syt2a, scamp5a, dtnbp1a, syt7a, rap1ab, bmp2k, syt11a, aldh7a1, rab3da, cplx1, yipf5, rab3b, inpp5f, rap1b, sv2bb, syt1a, baiap3,
rab11fip3, ccdc32, il1rapl1a, lyplal1, stxbp1a, ankrd13b, msnb, c2cd5, iqsec3b, syt9a, rnf216, syt10, rab33bb, syt13, syt7b, ocrl, rimbp2b, syt2b, rab25a, notch1a, smap1, msna, cacna1fa, dennd10, bicd1a,
syt3, mib1, iqsec3a, syt11b, dnajc5ab, syt17, syt5b, flot1a, cnsta, rab3db, ankrd13d, hip1, bet1l, zgc:63587, ankrd13a, creb3l2, lrp2a, gripap1, il1rapl1b, septin5b
